GO term: regulation of lamellipodium organization
Species: Rattus norvegicus
Database: Gene Ontology annotations
Description: Any process that modulates the frequency, rate or extent of lamellipodium organization.
Identifier: GO:1902743
Parent terms: is a regulation of plasma membrane bounded cell projection organization
Regulates: regulates lamellipodium organization
Child terms with annotated genes: regulation of lamellipodium assembly (44); negative regulation of lamellipodium organization (11); positive regulation of lamellipodium organization (38); regulation of lamellipodium morphogenesis (11)
Aspect: biological process
Evidence codes: IEA electronic annotation; ISO sequence orthology; ISS sequence or structural similarity

Genes annotated directly (2):
- Lima1 (LIM domain and actin binding 1): involved in, ISS; ISO
- Rab40b (Rab40b, member RAS oncogene family): involved in, IEA; ISO

Further genes annotated to more specific terms (56):
Cd44, Plce1, Bin3, Coro1c, Ocln, Hsp90aa1, Actr2, Atp7a, Carmil1, Twf2, Pdpn, Slit2, Arpin, Mir196a2, Mtor, Nckap1, Clrn1, Hrgl1, Brk1, Abi2, Was, Fer, Mstn, Vil1, Pik3r1,
Auts2, Dmtn, Wnt1, Avil, Cfl1, Frmd7, Mir196a1, Enpp2, Arpc2, Wasf2, Coro1b, Src, Carmil2, Fscn1, Cdc42, Plxnb3, Aqp1, Cttn, Hdac4, Rreb1, Hrg, Actr3, Dnm2, Epha2, Kank1,
Akirin1, Rac2, Cyfip1, Rac1, Twf1, Abi3
